# ZBTB5 (zinc finger and BTB domain containing 5)

Organism: Homo sapiens
Source: ChEA3 tissue library, cervix
Content: genes co-expressed with the factor in samples of this tissue

Co-expressed genes (300):
NEU3, ZDHHC23, TCERG1, ADAT2, LUC7L3, ZNF589, SUGP2, RP11-562I5.1, FUBP1, NFE2L3P1, UNC5CL, METAP1D, NEMP1, ARGLU1, MTERF2, CRKL, ZFP62, SEC61A2, ERCC3, MRPS25, RBM26, PDP2, ZSCAN9, NBPF8, OTUD3,
TAS2R5, DENND11, CAPRIN2, TAS2R6P, PLEKHA8, ZBTB26, RAB17, CCNYL2, CPSF6, RBM12B, AC024937.6, NPRL2, MSTO1, CDK5RAP3, SRSF1, FNBP4, VAMP1, DDX17, FAM219B, FOXD4L5, RBAK, CDCA7, ZBTB34, ZKSCAN8, CRYGS,
DDX42, AMIGO1, SHOX2, CKMT1B, SRSF11, PTCD3, NR2C1, SAGE1, AMER1, CMTM4, ZBTB33, PAN2, ZNF749, SETD5, ZNF248, ATG16L1, RPS27P25, HOXD10, MSH5-SAPCD1, RSAD1, ZFC3H1, IPPK, PNISR, SEC31B, RNF169,
PRKAB2, ACAD11, RP11-526D8.7, MSTO2P, DCAF8, RP11-192M23.1, SLC11A2, METTL3, PAXBP1, CKMT1A, FAM229A, MAT2A, RANBP6, NKTR, IL11RA, ZRANB2, PNN, SLC5A3, CELF1, RBM33, KHDC4, STRADA, BP-2171C21.6, AC090945.1, CENPF,
MSL1, GOLGA2P5, FBXO43, NUFIP2, DHRS11, ACAD8, PON2, PTAR1, MRPS18AP1, RNPC3, DNHD1, PRPF39, NAT9, UBE2G2, CEP85, AHSA2P, STOX2, TEX56P, TRAF5, CTAGE3P, PTPDC1, CPT1B, PRP4K, ZNF767P, RP5-875O13.7,
ANKRD23, RP11-266L9.3, MSANTD2, RP11-562I5.2, SLC25A27, NR2C2, GOLGA6L9, GALT, SNAP25, RLIM, TMTC4, PTCD2, ZNF692, RP11-619A10.1, NSUN5P1, PRDM15, RAD54L, OR4F21, SETD6, CH17-258A22.4, TTC14, NUDT13, RP11-577H5.1, LSM11, ANAPC5,
SCO1, LRP6, KLHL31, IL17RB, NTAN1P2, TLL1, PRKAA2, ZNF831, TSPO2, ZNF398, PRPF40B, HNRNPA1P16, RP11-573D15.1, LHX4, STIMATE-MUSTN1, TRMT13, FBXO44, EME1, DPAGT1, LPCAT3, ZNF623, EZH2, EWSR1, HOXC4, SH2D7,
RBMXL1, PHF7, TTC13, HNRNPDL, MTX3, PSEN2, SH3GL2, TBC1D3, NAXD, RP11-777F6.3, ZBTB40, DGKE, VN1R51P, GSTT2, TTLL3, RP11-521C10.1, ZNF678, SLC4A9, ALG10B, NFRKB, SLC7A6, SRSF2, NEPNP, PRPF38B, CCAR1,
UBA5, SLC5A6, REV1, PDE8A, FBXO9, WDR19, CREBZF, PCOLCE2, AC006978.6, WDR59, RCOR3, STK36, IGIP, PPP2R1B, SS18L1, ASB14, BCL6B, ECEL1, CIAO1, SYPL2, RBM6, TRIT1, ZNF621, RP11-474L23.3, FIGN,
GUCA1B, RP11-175P13.3, GSTT2B, KIAA0753, TARBP1, CDCA3, TLCD4-RWDD3, ATP7B, VN1R81P, CTA-246H3.11, MAMDC2, YTHDC2, EPM2AIP1, MKRN2OS, WDR33, FBXO22, AC007386.3, SLC2A11, IP6K2, GLB1L2, CCDC93, XPO4, PGAP2, SCML2, ZNF318,
IGLVIVOR22-1, PHB1P9, DNA2, IFT172, CENPO, TOP3B, CRELD1, WDR35, NES, MTCO3P42, C11orf42, LETMD1, LGR4, EGF, NSMCE4A, ZC3H11A, ANAPC4, GAGE13, HMGXB3, ARHGAP21, SLC25A36, UNC13A, DHX15, ACADVL, AGER,
FAM76B, MAGOH2P, DUTP6, WDR11, RP11-467L19.8, AC024560.3, THOC1, CYB5D1, UBP1, TTC17, TMX2P1, CDC7, RASSF1, HOXB5, OGA, CTD-2583A14.11, RP11-163E9.1, RP11-350E12.4, MYSM1, PIEZO2, ZNF207, HOXB6, VCPIP1, TEX15, WASH2P
